# RICCARDI C

Organism: Homo sapiens
Source: Probes & Drugs

Targets (5):
- PTGS1 (prostaglandin-endoperoxide synthase 1): biochemical pActivity 4.27
- PTGS2 (prostaglandin-endoperoxide synthase 2): biochemical pActivity 4.27
- NR1H2 (nuclear receptor subfamily 1 group H member 2): cellular pActivity 5.18
- NR1H3 (nuclear receptor subfamily 1 group H member 3): cellular pActivity 5.31
- MAL32: biochemical pActivity 5.0
